Organism: Homo sapiens
Source: Harmonizome dataset DisGeNET Gene-Disease Associations
Set type: disease
Association: gene-disease associations curated from genetic association studies
Measurement: genetic association by data aggregation from genome-wide association and other genetic association studies

Genes (19):
- APC (APC regulator of Wnt signaling pathway)
- BRAF (B-Raf proto-oncogene, serine/threonine kinase)
- CALR (calreticulin)
- CEACAM4 (CEA cell adhesion molecule 4)
- CTNNB1 (catenin beta 1)
- FAP (fibroblast activation protein alpha)
- GNAS (GNAS complex locus)
- HPSE (heparanase)
- IGF2 (insulin like growth factor 2)
- KRAS (KRas proto-oncogene, GTPase)
- MGMT (O-6-methylguanine-DNA methyltransferase)
- MLH1 (mutL homolog 1)
- MMP1 (matrix metallopeptidase 1)
- MMP14 (matrix metallopeptidase 14)
- MMP7 (matrix metallopeptidase 7)
- SEPTIN9 (septin 9)
- TLR7 (toll like receptor 7)
- TP53 (tumor protein p53)
- TRIM21 (tripartite motif containing 21)

Set: Tubulovillous Adenoma
Link: https://www.disgenet.org/browser/0/1/0/C0334307
